Organism: Mus musculus
Source: miEAA, miRWalk GO mature

microRNAs (30):
mmu-let-7b-5p, mmu-miR-124-3p, mmu-miR-125b-5p, mmu-miR-136-5p, mmu-miR-137-3p, mmu-miR-148a-3p, mmu-miR-149-5p, mmu-miR-15a-5p, mmu-miR-17-5p, mmu-miR-181a-5p, mmu-miR-190a-5p, mmu-miR-19b-3p, mmu-miR-214-3p, mmu-miR-223-3p, mmu-miR-24-3p, mmu-miR-26a-5p, mmu-miR-297a-5p, mmu-miR-29a-3p, mmu-miR-29b-3p, mmu-miR-301b-3p, mmu-miR-30e-5p, mmu-miR-324-3p, mmu-miR-340-5p, mmu-miR-34b-5p, mmu-miR-362-5p,
mmu-miR-425-5p, mmu-miR-541-5p, mmu-miR-758-3p, mmu-miR-7b-5p, mmu-miR-9-5p

microRNA set: GO0008168 methyltransferase activity
